# MP:0002018 increased malignant tumor incidence

Organism: Mus musculus
Source: Enrichr library MGI Mammalian Phenotype 2017
Set type: genes associated with a phenotype

Genes (19):
- Htatip2 (HIV-1 Tat interactive protein 2)
- Tgfbi (transforming growth factor, beta induced)
- Nf2 (neurofibromin 2)
- Tnk1 (tyrosine kinase, non-receptor, 1)
- Smarcb1 (SWI/SNF related BAF chromatin remodeling complex subunit B1)
- Cdkn1a (cyclin dependent kinase inhibitor 1A)
- Ssbp2 (single-stranded DNA binding protein 2)
- Kmt2a (lysine (K)-specific methyltransferase 2A)
- Prdx1 (peroxiredoxin 1)
- Becn1 (beclin 1, autophagy related)
- TP63
- Trp73 (transformation related protein 73)
- Eef1e1 (eukaryotic translation elongation factor 1 epsilon 1)
- Wwox (WW domain-containing oxidoreductase)
- Dkc1 (dyskeratosis congenita 1, dyskerin)
- Hic1 (hypermethylated in cancer 1)
- Hmgn1 (high mobility group nucleosomal binding domain 1)
- Tiam1 (T cell lymphoma invasion and metastasis 1)
- Asxl1 (ASXL transcriptional regulator 1)
